microRNA set: intercellular bridge (GO:0045171)
Species: Mus musculus
Database: miEAA, GO Annotations indirect mature

microRNAs (107):
- mmu-miR-504-5p
- mmu-miR-19b-3p
- mmu-miR-17-5p
- mmu-miR-449a-5p
- mmu-miR-3470b
- mmu-miR-434-3p
- mmu-miR-141-3p
- mmu-miR-136-5p
- mmu-miR-466p-3p
- mmu-miR-3087-3p
- mmu-miR-363-5p
- mmu-miR-883a-3p
- mmu-miR-466i-5p
- mmu-miR-590-3p
- mmu-miR-345-5p
- mmu-miR-1961
- mmu-miR-9-5p
- mmu-miR-7b-5p
- mmu-miR-3105-5p
- mmu-miR-449b
- mmu-miR-669e-5p
- mmu-miR-1943-5p
- mmu-miR-743b-3p
- mmu-miR-203-3p
- mmu-let-7f-5p
- mmu-miR-96-5p
- mmu-miR-3066-5p
- mmu-miR-129-5p
- mmu-miR-181a-5p
- mmu-miR-706
- mmu-miR-19a-3p
- mmu-miR-1896
- mmu-miR-339-5p
- mmu-miR-665-3p
- mmu-miR-155-5p
- mmu-miR-10a-5p
- mmu-miR-741-3p
- mmu-miR-709
- mmu-miR-883b-3p
- mmu-miR-466b-3p
- mmu-miR-5101
- mmu-miR-128-3p
- mmu-miR-876-3p
- mmu-miR-431-5p
- mmu-miR-3067-5p
- mmu-miR-202-3p
- mmu-miR-129-2-3p
- mmu-miR-34b-5p
- mmu-miR-541-5p
- mmu-miR-1199-5p
- mmu-miR-539-5p
- mmu-miR-3100-3p
- mmu-miR-34c-5p
- mmu-miR-297a-5p
- mmu-let-7e-5p
- mmu-miR-453
- mmu-miR-298-5p
- mmu-let-7b-5p
- mmu-miR-185-5p
- mmu-miR-23b-3p
- mmu-miR-466k
- mmu-miR-3089-5p
- mmu-miR-1954
- mmu-let-7c-5p
- mmu-let-7g-5p
- mmu-miR-10b-5p
- mmu-let-7d-5p
- mmu-miR-24-3p
- mmu-miR-466l-5p
- mmu-miR-449c-5p
- mmu-miR-200a-3p
- mmu-miR-26a-5p
- mmu-miR-882
- mmu-miR-758-3p
- mmu-miR-3084-3p
- mmu-miR-3064-5p
- mmu-miR-466d-5p
- mmu-miR-1195
- mmu-miR-804
- mmu-miR-692
- mmu-miR-881-3p
- mmu-miR-1933-3p
- mmu-let-7i-5p
- mmu-miR-15a-5p
- mmu-miR-190a-5p
- mmu-miR-466c-3p
- mmu-miR-23a-3p
- mmu-miR-34a-5p
- mmu-miR-3085-3p
- mmu-miR-703
- mmu-miR-1930-5p
- mmu-miR-5135
- mmu-let-7a-5p
- mmu-miR-1936
- mmu-miR-340-5p
- mmu-miR-3572-3p
- mmu-miR-98-5p
- mmu-miR-30e-5p
- mmu-miR-376c-3p
- mmu-miR-129-1-3p
- mmu-miR-223-3p
- mmu-miR-743a-3p
- mmu-miR-3473a
- mmu-miR-876-5p
- mmu-miR-669f-3p
- mmu-miR-3069-5p
- mmu-miR-140-5p
